Gene list: MFE280_ENDOMETRIUM
Species: Homo sapiens
Database: Harmonizome dataset CCLE Cell Line Proteomics
Description: Endometrial Carcinoma cell line (Cancer Cell Line Encyclopedia)
Link: https://depmap.org/portal/cell_line/MFE280_ENDOMETRIUM
Set type: cell line
Association: gene-cell line associations by differential expression of genes across cell lines
Measurement: protein expression by mass spectrometry

Genes (328):
NSMAF, HLA-DRA, EML1, AFG1L, UQCC4, AIFM2, ANKRD39, GTPBP2, TBK1, RMDN2, STAT6, SPATA20, TRMT112, FGFR2, SBF2, PDLIM5, ABHD14B, LAMA2, MAP3K4, CARD8, RENBP, FN3K, EXOC8, CDC7, SAAL1,
RPL22, IFT81, PTPN3, SHB, RFX1, CAND2, RCAN3, MANBAL, LYPLAL1, TNFRSF21, CYFIP1, IL1RAP, ECSIT, PMEL, ZFYVE26, MTG1, OSGEP, PAX9, CTNNAL1, KLC2, TRIQK, EIF3H, ARFGAP3, BOLA1, GNPDA2,
GPRIN1, SLAIN2, SCN11A, NOM1, PCYOX1L, ATAD5, LGALS3, NRBP2, BAX, GCFC2, DTD1, GOLGA3, SNX29, PSMD1, CCT6A, MAPRE3, GPN1, PAG1, MZB1, ACTR3, SARS2, ARHGAP26, PHKA1, SRSF11, SLC27A2,
SCAF4, TFPI2, SMAD9, RAB11A, SEPTIN8, PPP3CA, MKNK1, MID1, SUCLG1, YBX1, PTDSS1, DDX10, SRI, UFL1, PANK1, RB1, DEFA6, FNTA, SMPD2, GLRX5, HIP1R, BRD4, ATF7IP, SUV39H1, SUZ12,
EEF1A1P5, PPP1R35, ZNF407, DNAJC16, CMC4, CNOT6L, GGA3, RPS18, XRCC3, EVL, UNC119, NUP133, IDS, SEPTIN4, ACO1, AIP, RNF170, PSMF1, SLC52A1, CZIB, HDAC9, RALGAPA1, TBC1D23, TOM1, CMTM7,
AKR1B1, MCU, PDHA1, TRIP4, RMI1, COPRS, PDCD11, FBXO3, UNG, FOSL1, CYBC1, SAP18, TGOLN2, RPSA, KEAP1, PKLR, IFT22, MBTD1, CEBPA, RPL29, EIF3J, SLC7A5, TXNL4B, KCNAB2, AP3M2,
NUDC, DHX30, ATP6V1D, TPCN1, TBC1D24, CHTF18, BNIP2, RELA, MAP4, CDK12, CNTRL, BCORL1, MANSC1, AP3D1, TMX1, HLA-DPA1, PDHX, ACE, SPOP, ARL2, CRYZ, COPZ2, LIMK2, ACTR10, ENAH,
GNAS, SDHB, GMPR2, RHEBP1, UBASH3A, ABCD4, SERPINA3, CFL1, PHB2, UBE2N, ITPKB, GNPNAT1, WIPI2, CORO7, SIK3, C1GALT1C1, TOMM7, ARHGEF17, CASP3, TACSTD2, PPP2R5E, RPL8, C19orf12, CCDC174, SPAST,
WARS2, CASP6, RHOBTB3, PCLAF, CCSER2, PPP6C, PSMC5, SRM, RALY, UBA5, PNMA1, GOT2, LIN28B, XRCC1, IP6K1, CA8, LARS1, HBP1, NUP50, MCRIP2, HIF1AN, ATG3, TRIB3, ZNF292, BIN1,
BCAS3, TFB2M, ABRACL, USP7, ATXN7L3B, YEATS2, RRAGB, NUDT9, ADRM1, CMPK1, PSMA3, SMG1, HIRA, SAE1, BLOC1S6, RPL5, TSKU, U2SURP, APBB1IP, CSRP3, RAB17, MRPS22, ST13, LACTB, MACO1,
R3HCC1L, HGS, RPS28, CACNA2D1, BACH2, STK24, ITPRIPL2, RPL10, CPQ, CLN3, UBR7, RANBP3, WDR1, ZNF532, RALA, PRMT3, DCXR, CSRP1, PTGES2, VAMP3, TIGAR, VRK1, CHAF1A, MRPL35, NUDT1,
OGFRL1, HLA-C, RPL27, PI4KAP2, TMEM164, LAPTM4B, CDC25C, TTC27, CCNH, CLOCK, TNNI3K, CASP1, TUBG2, NUDCD2, ELOVL5, DST, HDDC3, ATP6AP1, NCK1, PTP4A1, SMARCA5, TMCC2, SRP54, ARHGAP18, EIF4A1,
FBXO5, SYNE1, PYCR3, CYP20A1, HAUS5, NEK4, PUM1, NSDHL, TESC, ATG14, PHC2, TANGO2, PDZK1, ZNF408, RRAGC, ZC3H12C, MPRIP, LPIN1, NELFE, ITPRID2, ATG9A, IL27RA, GMPPB, LPCAT1, RETSAT,
RBCK1, HDGFL2, STK39
